Organism: Homo sapiens
Source: Enrichr library PFOCR Pathways 2023
Set type: genes read from a pathway figure of a published paper
Resource: https://pfocr.wikipathways.org/

Genes (17):
AMN CDC42 FOXH1 GRB2 GSC IRF7 NODAL PITX2 RUNX2 SKI SMAD4 SMAD6 SMAD7 SMURF1 TFE3 TLX2 VDR

Gene list: PMC5495885 F3
Study: PMC5495885
